Gene list: BCL6 TARGETS CHIPCHIP
Species: Homo sapiens
Database: SignatureDB (Staudt laboratory)

Genes (472):
- ABCA7
- ABHD15
- ACIN1
- ACOT7
- ACP2
- ACP6
- ACYP1
- AFG3L2
- AGPAT5
- AIDA
- ALG5
- ALKBH2
- ALOX5
- AMN1
- ANKRD28
- ANKZF1
- ANO8
- AP3B1
- AP4B1
- APOL6
- ARHGAP1
- ARHGAP10
- ARID1B
- ARID3B
- ARID4A
- ARID5A
- ARL2BP
- ASB7
- ATAD1
- ATF4
- ATG4C
- ATG9A
- ATP6V0B
- ATP6V0E1
- ATP8B3
- ATXN7L2
- AZI2
- BAG1
- BANF1
- BLZF1
- BMPR2
- BROX
- BRPF1
- BTD
- BUD31
- EDRF1
- FAM204A
- LINC01465
- C14orf119
- GON7
- MIDEAS
- EMC7
- SCIMP
- C18orf54
- ADAMTSL4-AS1
- MROH8
- CDPF1
- HMCES
- ABHD18
- SMIM14
- NREP
- ANXA2R
- TRAPPC13
- FMC1
- NDUFAF6
- LRRC37A5P
- CABIN1
- CAMK2D
- CAPN1
- CAPN3
- CARD11
- DNAI7
- CBLL1
- CBX3
- CCDC106
- ODAD3
- CEP83
- CEP95
- CCL3
- CCL3L1
- CCNC
- CCNI
- CD38
- CD53
- CD70
- CD74
- CD99L2
- CDC14A
- CDC20
- CDK19
- CDK7
- CDYL
- CEP57
- CHCHD6
- COA4
- CHD4
- CHEK1
- CHEK2
- CHMP5
- CITED2
- CKS1B
- CLCNKB
- CLNS1A
- COMMD5
- COX8A
- CPEB3
- CREB3
- CRIPT
- CRYZL1
- CSAD
- CSNK2A1
- CTDSPL2
- CTRL
- CUL3
- CWC25
- CXCR4
- CYB5B
- CYB5R4
- TKFC
- DBP
- DCAF16
- DCLRE1B
- DCTN4
- DCTN5
- DDB1
- DDX28
- DDX5
- DEPDC4
- DGKD
- DIS3
- DLEU2
- DNAJB11
- DNAJC25-GNG10
- DPH2
- DPP3
- DUS2
- DUSP11
- EEF1A1
- EFCAB7
- EID1
- EIF1AD
- EIF4G2
- ELF4
- ELOVL5
- ELP3
- ENY2
- EPC2
- ERCC8
- ESRRA
- EXOSC4
- EXOSC8
- FAM120A
- AMER1
- PSME3IP1
- FAM53C
- SINHCAF
- FAM76B
- TSLIG3B
- FASTKD2
- FBXO11
- FBXO36
- FBXO5
- FCER2
- FGF23
- FH
- FICD
- FKBP5
- FLI1
- FLJ37035
- SPEN-AS1
- FLJ46020
- FNDC3A
- FNTB
- FOXJ3
- FOXP4
- FRA10AC1
- FRG1
- FRG1BP
- FTL
- G2E3
- GAB1
- GADD45B
- GCLM
- GDF2
- GFOD1
- GGA2
- GMFG
- GPCPD1
- GPER1
- PTGDR2
- GRAP
- GRK6
- GSK3A
- GTF2H1
- GTF2I
- GTF2IRD2
- GTF3C2
- HACL1
- HAUS8
- HDAC3
- HELB
- H4C5
- H4C11
- H2AC25
- HNRNPA2B1
- HNRNPD
- HOXA13
- HPCAL1
- HPS5
- HSCB
- HSP90B1
- IDI1
- IGL
- IL21R
- IL23A
- INSRR
- IQGAP2
- IRF2BP2
- ITGB3BP
- ITPK1
- ITPRIPL1
- ITSN1
- JMJD1C
- JMJD6
- AJUBA
- KCNH8
- KCTD10
- IST1
- CIPC
- KLF6
- LAMC1
- LBR
- LDHA
- LDLR
- LEO1
- LINS1
- LIPT1
- LNPEP
- LOC100132356
- LOC441087
- NRROS
- PPP1R37
- LSR
- ETFRF1
- MAP4K4
- MAPK1
- MARCHF5
- MARCHF6
- MARS2
- CGAS
- MBD1
- MBTD1
- MDH1B
- MDM4
- MED18
- MEMO1
- METTL21A
- METTL23
- MIAT
- MITD1
- CENPU
- MLH1
- MPHOSPH8
- MRPL30
- MRPL42
- MSI2
- MTRF1L
- MYO9A
- MYO9B
- KAT6B
- NAA15
- NAA35
- ICE2
- NCAPG
- NCBP1
- NCF1
- LINC00115
- NDUFA1
- NDUFAF2
- NEIL1
- NEIL2
- NEK8
- NEK9
- NFATC4
- NKIRAS1
- NLN
- NME7
- NOP2
- NOTCH2NLA
- NQO2
- NR1H3
- NR4A3
- NUDCD1
- NUDT15
- NUP155
- NUSAP1
- OIP5
- OPA1
- ORC1
- OSBPL3
- OSCP1
- OXA1L
- PAAF1
- PAFAH1B3
- PALB2
- PARP8
- PCDH9
- PDAP1
- PDE4DIP
- PDIA4
- PEX13
- PFN1
- PGBD4
- PGM2L1
- PIBF1
- PIGF
- PIM1
- PITPNC1
- PNPO
- PNRC1
- PNRC2
- POLR3C
- PPFIBP2
- PPIG
- PPP1R12A
- PPP1R15A
- DESI1
- PRAME
- PRKCSH
- PRPF38A
- PRR19
- PRRC2C
- PSENEN
- PSMB5
- PSMB9
- PSMD3
- PTGES3
- PTPN23
- PUS10
- RAD9B
- MOK
- RASGRP2
- RBM25
- RBX1
- RELL2
- RFC2
- RHOH
- RHOQ
- RLIM
- RNASET2
- RNF11
- RNF113A
- RNF115
- RNF167
- RNF40
- RPL15
- RPN2
- RPS18
- CNOT9
- RSPRY1
- SCFD2
- SCYL2
- SDSL
- SEC31A
- SENP1
- SENP6
- SENP8
- SEPTIN7
- SERBP1
- SETD7
- SFSWAP
- SFT2D3
- SGTB
- SHC1
- SHC4
- SIAH2
- SLC15A3
- SLC25A11
- SLC25A36
- SLC2A5
- SLC35A2
- SLC35A3
- SLC39A8
- SMAD3
- SMC5
- SOCS3
- STAG2
- STARD5
- STRN
- SUB1
- SUPT3H
- TACC3
- TAF10
- TAF5L
- TAP1
- TAPBP
- TARS1
- TAS2R14
- TBC1D4
- TBC1D7
- TBX6
- TEC
- THAP2
- THAP9
- TLN1
- TMBIM6
- TMCO1
- TMED10
- TMEM164
- TMEM87A
- TMX3
- TNFAIP8
- TNPO3
- TOR1AIP1
- TP53I13
- TRAPPC3
- TRIM23
- TRIM25
- TRIP12
- TRMT1
- TSTD2
- TTC27
- EMC2
- TUBGCP5
- TYMP
- U2AF1L4
- UBB
- UBC
- UBE3B
- UBQLN1
- UBR5
- UBR7
- UBXN8
- UHRF2
- URB2
- USP25
- USP3
- USP37
- UTP18
- VAV1
- VPS29
- VPS52
- WBP4
- WDFY2
- WDR17
- WDR37
- WDR6
- WDR75
- XRCC6
- YARS1
- ZBP1
- ZC3HAV1
- ZCWPW2
- ZFC3H1
- ZFP30
- ZKSCAN5
- ZMPSTE24
- ZMYM1
- ZMYM5
- ZNF224
- ZNF271P
- ZNF3
- ZNF37A
- ZNF391
- ZNF398
- ZNF408
- ZNF425
- ZNF443
- ZNF566
- ZNF620
- ZNF740
- ZSCAN30
